Organism: Aspergillus nidulans FGSC A4
Source: Gene Ontology annotations
Aspect: molecular function
Evidence codes: IBA biological aspect of ancestor; IEA electronic annotation

Genes annotated directly (2):
- ANIA_00049: enables, IBA; IEA
- ANIA_08908 (uncharacterized protein): enables, IBA; IEA

GO term: N-acetylglucosaminylphosphatidylinositol deacetylase activity
Catalysis of the reaction: N-acetyl-D-glucosaminylphosphatidylinositol + H2O = D-glucosaminylphosphatidylinositol + acetate. This reaction is the second step of the biosynthesis of glycosylphosphatidylinositol (GPI), used to anchor various eukaryotic proteins to the cell-surface membrane.
Identifier: GO:0000225
Parent terms: is a hydrolase activity, acting on carbon-nitrogen (but not peptide) bonds, in linear amides; is a deacetylase activity
